KDM1B (lysine demethylase 1B)
Homo sapiens, GTRD 20.06

Method: at least one ChIP-seq meta-cluster of the factor in the promoter, -1000 to +100 bp from the transcription start site

Bound genes (183):
ANKRA2, CPLANE1, ENSG00000239828, RNU6-661P, AL161729.4, IL1R1, SRRM1, SF3A3, HJV, TOGARAM2, CTNNA1, SEC24B-AS1, KHDC4, OCEL1, AC130324.1, ECT2, C11orf65, PABPC4, RNU6-1081P, LRAT, AGBL5, LAMTOR5, HSPA6, ZBTB38, Y_RNA,
PLXDC1, LINC00283, AC092162.2, PABPC4-AS1, ENSG00000216775, CWC27, GPR160, LINC00917, AL162742.1, AC051619.8, MED13, RGS3, ENSG00000237945, KAT7, AC243773.1, USB1, KMT2E, MAP3K20, PGD, C2CD5, ENSG00000235945, PPEF1, AC008592.2, PAWR, MCFD2,
REV1, HUWE1, UBN2, SAXO6, XPO1, VTRNA1-1, NARS1, AC092327.2, PCBP2, STOX2, ICE2, KIFC3, DLG1, ENSG00000230530, RNU6-698P, KYNU, MAPK6, MIR548AP, AC009127.1, C2orf42, MYNN, EXT2, SLC20A2, SELENOP, VTRNA1-3,
NUP214, ITGA4, PRMT5-DT, TBCK, ILF2, AKAP7, AC073283.2, ZNF106, POLR3E, NCSTN, MAT1A, AL031600.2, PPP3CB-AS1, ATP5PBP1, ANKRD44-IT1, RELN, TBX3, PRMT5, DCBLD1, ENSG00000264538, SETX, TIA1, RNU6-402P, RAPGEF2, IFRD1,
AC040169.3, AFP, LINC01623, BCL2L13, SLC25A3, ENSG00000236121, RNU6-191P, VTRNA1-2, LINC02739, FN1, GPBP1, DDX42, ENSG00000261348, DHX36, SACM1L, SERGEF, ZDHHC7, RHOT1, NKTR, SFTPC, DHX16, FMC1-LUC7L2, ENSG00000237054, UGGT1, ENSG00000248528,
TNRC6A, RNU6-8, AL157400.4, PIGG, TAFA1, CEP95, EPB41L2, EWSR1, NEK3, RBM39, RNY4, CFAP418, PBLD, ENSG00000250222, ACSS2, MIR924HG, CRLF3, LYRM7, PNN, HECTD1, UBAP2L, CLCN7, GDPD1, ARMC8, CPSF6,
ARPC5, MED16, ENSG00000249004, ENSG00000259338, LINC00691, ATG14, ATP5F1A, CEP76, CAD, XPO5, COX6B1, SHF, LAMB1, SCMH1, AC087301.1, AC004223.2, LGI3, LPP, NOP58, FMC1, RNU6-9, SF3B3, SNORA53, RNU6ATAC, GORAB,
NCAPD2, AGBL5-AS1, GPR35, ACOX1, LAMTOR5-AS1, LDHA, ENSG00000259899, RNF14P3
